GOCC_MUCUS_LAYER
Homo sapiens, MSigDB 2026.2.Hs, GO cellular component

mucus layer

Exact source: GO:0070701

Members (6):
MUC5AC, ZG16, MUC2, ALDH3A1, AKR1B10, ALDH1A1
